Organism: Homo sapiens
Source: Harmonizome dataset GeneRIF Biological Term Annotations
Set type: biological term
Association: gene-biological term associations from literature-supported statements describing functions of genes
Measurement: association by literature curation

Genes (515):
AGT, CXCL12, COL2A1, PSEN2, ATRX, HP, MBOAT4, ITGA4, ULK1, JAK2, CXCR3, ASCL1, HCN2, TNFSF13, NOS2, RUNX2, BAP1, ANXA1, TERT, IAPP, F13A1, TYMS, SLC15A2, MET, CFTR,
TOR1A, SLC25A5, EPCAM, TP63, MGP, PDGFRA, MKI67, SEPTIN9, NF1, CTLA4, SLC22A5, NQO1, IKBKE, BRAF, CLU, TCF4, ANOS1, SRY, CLDN7, BDKRB2, MASP2, SETX, TOP2A, PRKCG, CDKN2A,
FN1, APEX1, KRT5, EPHX1, PLK2, CDA, TSEN54, FGFR3, TPH1, WT1, ABCG2, MTOR, TRPM8, CCND1, MICB, PDCD10, ACVR1, NPM1, MAP4, SIRT1, NKX3-1, BRCA2, BST1, IL4, IRAK3,
TNF, IDE, CYP2B6, SLC4A1, RPGRIP1, CD40LG, GJB2, PML, IGF1, MAPT, CDKN1A, SV2C, OSM, IDO1, BAG3, GALNT8, CAV1, CSF1R, SGCE, KCNH2, G6PD, CD14, MTHFR, MIR21, PTPN11,
TFE3, PKD2, POMGNT1, MEG3, NEFL, FOXF1, HLA-DQA1, DAXX, IL2RA, TNFRSF11B, CXCL10, EDN1, CCAR2, AGK, WAS, GAS7, CHEK2, SERPINA1, TMPRSS2, ICAM1, COL1A1, KRIT1, AKT1, SERPINB5, PTP4A3,
PTH, INHBA, EZR, CSF3, HFE, PTEN, SHH, F2, PEX7, POU2F1, IFN1@, TGFBI, VASH1, TNNT2, DNMT3B, HNF1A, FGB, ASPM, KLRK1, CCL3L1, SPP1, CTNNB1, ARMC5, CGB3, VDR,
PTGS2, FLT1, TACR1, NIPBL, SFRP1, CD4, NOD2, CA9, MLF1, FLT3, SUOX, KMT2D, CEACAM1, PPARG, CASP3, CDX2, ALPL, SNCA, GHSR, SLCO1B1, NR3C1, GRN, RETN, DKK1, FMR1,
FOXP3, PARP1, AFP, DISC1, PRKN, NCR3, COMT, GDF2, CASP8, SNAI2, STAT1, ROS1, PRKCD, F7, FOXP2, MYH7, COL8A2, CDKN2B-AS1, MMP1, MBD2, GJB4, GBA1, LOX, TP53, SELE,
CYP11A1, CCR5, ESR2, VCAM1, HLA-DQB1, LEP, NEWENTRY, HSD17B4, FRG2, TP53BP1, HULC, TARDBP, AHCY, IL6, HLA-A, IFIH1, CDH1, IGF2, GFAP, MIR224, SPDEF, ATM, CCR6, PTH1R, LMNA,
KRAS, KRT14, GPR68, CXCL8, PHF8, CST3, IL10, CDKAL1, GBP1, IL4R, REN, PAPPA, MTA1, KLF9, ALK, ZNF652, SHBG, CD69, CXCR4, ADA, TREX1, GALNT3, NOTCH1, IL1B, PRL,
TMCO1, CDC73, NR1H4, VWF, PINK1, SNAI1, POR, MIR141, SOD2, FIG4, SLC29A2, NFKB1, PNPLA3, NAT2, NPPB, KRT16, IDUA, LIPH, ERBB2, HSD11B1, CYP4F2, GLCCI1, APP, ADRA2C, ZFYVE26,
LAMP2, SMAD4, WNT7A, NRXN3, FGF7, MIR148A, ABCB11, SLC34A1, MMP9, CORO1A, MAOA, TLR2, TM6SF2, IDH1, ITGB1, PCA3, APC, MAPK14, GCH1, TK2, CPB2, SCN5A, INS, DPP4, GATA3,
PRKAA1, BEST1, SCN2A, PEBP4, ITGA5, THBD, KCNQ1OT1, CBS, PIK3CG, EGFR, ALX3, AMH, ANXA7, DNMT3A, C9orf72, ACE, TGFBR2, TNFAIP6, GALNT13, MMACHC, ACVRL1, LCN2, MATN2, TBXA2R, BRCA1,
ANGPT2, CYP2D6, IGHV3-21, S100B, F3, MIR143, ABCC8, PLCE1, FKBP5, LRIG1, BARD1, ERBB3, LRP5, HBA1, FCN2, SPG11, KIT, WFDC2, CLSPN, IL1A, CCM2, BGLAP, HMOX1, TNNI3, VEGFA,
TGFBR3, PPARGC1A, UGT1A1, SLC15A1, HGF, AURKA, MRE11, CYP3A4, PON1, LMNB1, GBE1, FTO, USB1, TFPI2, GDF6, MIR145, ACAN, TGFB1, MYOT, SOD1, ZBTB33, CDH17, ASPRV1, ERG, TNFSF10,
GADD45G, GSK3B, LDLR, CD59, VHL, BDNF, PDE4B, CSNK1E, CYP19A1, ICOS, PLEKHG5, APOA5, IGF1R, TNFSF11, GOLM1, ERBB4, UBE3B, NOTCH3, MSLN, GDF15, CEACAM19, FOSB, MYH9, CYP1A2, HLA-DRB1,
CFH, MUC1, NOS3, HNF4A, CCNY, IL13, ENG, DPYD, MEN1, ZEB2, TNFRSF13C, ADIPOQ, GOSR2, CYP2C9, LEPR, FCER1A, GJB6, POLDIP2, PCSK9, MOG, CDK9, IKBKG, TIRAP, NACC1, CYP24A1,
CYP21A2, NOS1, TFPI, TLR4, MBL2, TAP1, IFNG, FOLH1, ADRB1, IFNL3, LPAR6, NEDD4L, CYP11B2, IER3, GALNT12, GPER1, CBL, SLC6A4, LBP, SLC44A2, EML4, ESR1, FZD4, CACNA1A, CCN1,
CASR, FGFR4, CRYBB2, TLR1, MYCN, FCGRT, CYP2C19, TNFAIP1, CDKN2B, DRD3, HABP2, RET, HTRA1, ANXA5, F8, SERPINE1, APOE, MSH2, GCK, LRRK2, CYP3A5, ERCC2, BCL2, LGALS3, DLK1,
SERPINB3, KLK3, FGF10, DICER1, SMARCB1, ATP8B1, MYC, CSPP1, CGRRF1, CIP2A, UNC93B1, NME1, OPRM1, VCL, FECH, PSEN1, CLCN1, ATP1A2, GH1, CYP2C8, NFKB2, MTDH, MECP2, STMN1, ARMS2,
COX10, ABCB1, MIF, HIF1A, CRP, ADRB2, RS1, KDR, LAPTM4B, FLCN, SND1, AR, CD5, SRD5A2, TIMP1

Gene set: clinically
